microRNA set: regulation of mRNA polyadenylation
Species: Homo sapiens
Database: miEAA, miRPathDB GO Biological process mature

microRNAs (4):
hsa-miR-205-5p, hsa-let-7b-5p, hsa-miR-107, hsa-miR-26a-5p
